Organism: Drosophila melanogaster
Source: Alliance of Genome Resources disease annotations
Evidence codes: IEA electronic annotation

Associated genes (1):
- para (paralytic): implicated via orthology, IEA based on SCN4A (Hsa)

Disease: paramyotonia congenita of Von Eulenburg
A neuromuscular disease characterized by onset in infancy or early childhood of bouts of myotonia and muscle weakness that are increased by cold exposure that has material basis in heterozygous mutation in the SCN4A gene on chromosome 17q23.3.
Identifier: DOID:0111538
Synonyms: Eulenburg disease; myotonia congenita intermittens; paralysis periodica paramyotonica; PARAMYOTONIA CONGENITA; PMC; Von Eulenburg paramyotonia congenita
Parent terms: is a autosomal dominant disease; is a myotonic disease
